kinetochore organization
Macaca mulatta, Gene Ontology annotations

A process that is carried out at the cellular level which results in the assembly, arrangement of constituent parts, or disassembly of the kinetochore, a multisubunit complex that is located at the centromeric region of DNA and provides an attachment point for the spindle microtubules.

Identifier: GO:0051383
Synonyms: kinetochore organisation
Parent terms: is a chromosome organization
Child terms with annotated genes: kinetochore assembly (25)
Aspect: biological process
Evidence codes: IBA biological aspect of ancestor

Genes annotated directly (1):
- NUF2 (NUF2 component of NDC80 kinetochore complex): involved in, IBA

Further genes annotated to more specific terms (25):
A0A5F8AM90 CENPA CENPC CENPE CENPH CENPI CENPK CENPN CENPO CENPP CENPT CENPW CENPX DLGAP5 H3-3B H3Y1 HJURP ITGB3BP KNTC1 MIS12 MIS18A NASP OIP5 POGZ SUGT1
